premature squamoparietal suture closure
Mus musculus, Mouse Genome Informatics, Mammalian Phenotype annotations of single-gene genotypes

early closure of the squamoparietal suture of the skull

Identifier: MP:0030358
Synonyms: early fusion of squamoparietal sutures; early fusion of squamosal sutures; early fusion of squamous sutures; squamoparietal craniosynostosis; squamoparietal suture craniosynostosis; squamoparietal suture synostosis
Parent terms: is a premature cranial suture closure

Genes whose perturbation gives this phenotype (1):
- Fgfr2 (fibroblast growth factor receptor 2): Fgfr2<tm1.1Dsn>/Fgfr2<tm1.1Dsn> PMID:10631169; Fgfr2<tm3Ewj>/Fgfr2<+> PMID:22585574
